# Migraine

Organism: Homo sapiens
Source: miEAA, HMDD precursor

microRNAs (3):
- hsa-let-7g
- hsa-mir-126
- hsa-mir-155
